Disease: papilloma
Species: Mus musculus
Database: Alliance of Genome Resources disease annotations
Description: A cell type benign neoplam that is composed of epithelial tissue on papillae of vascularized connective tissue.
Identifier: DOID:2615
Synonyms: papillomas; papillomatoses; papillomatosis
Parent terms: is a cell type benign neoplasm; is a squamous cell neoplasm
Child terms with annotated genes: recurrent respiratory papillomatosis (12); focal nonepidermolytic palmoplantar keratoderma (2); choroid plexus papilloma (1); skin papilloma (45); inverted papilloma (4)
Evidence codes: IEA electronic annotation

Associated genes (15):
- Serpina3a (serine (or cysteine) peptidase inhibitor, clade A, member 3A): marker via orthology, IEA based on SERPINA3 (Hsa)
- Serpina3i (serine (or cysteine) peptidase inhibitor, clade A, member 3I): marker via orthology, IEA based on SERPINA3 (Hsa)
- Tap1 (transporter 1, ATP-binding cassette, sub-family B (MDR/TAP)): implicated via orthology, IEA based on TAP1 (Hsa)
- Pla2g4a (phospholipase A2, group IVA (cytosolic, calcium-dependent)): marker via orthology, IEA based on Pla2g4a (Rno)
- Serpina3k (serine (or cysteine) peptidase inhibitor, clade A, member 3K): marker via orthology, IEA based on SERPINA3 (Hsa)
- Serpina3m (serine (or cysteine) peptidase inhibitor, clade A, member 3M): marker via orthology, IEA based on SERPINA3 (Hsa)
- Ptges (prostaglandin E synthase): marker via orthology, IEA based on Ptges (Rno)
- Cdkn1a (cyclin dependent kinase inhibitor 1A): marker via orthology, IEA based on CDKN1A (Hsa)
- Serpina3g (serine (or cysteine) peptidase inhibitor, clade A, member 3G): marker via orthology, IEA based on SERPINA3 (Hsa)
- Serpina3f (serine (or cysteine) peptidase inhibitor, clade A, member 3F): marker via orthology, IEA based on SERPINA3 (Hsa)
- Ptgs2 (prostaglandin-endoperoxide synthase 2): implicated via orthology, IEA based on PTGS2 (Hsa)
- Serpina3j (serine (or cysteine) peptidase inhibitor, clade A (alpha-1 antiproteinase, antitrypsin), member 3J): marker via orthology, IEA based on SERPINA3 (Hsa)
- Serpina3b (serine (or cysteine) peptidase inhibitor, clade A, member 3B): marker via orthology, IEA based on SERPINA3 (Hsa)
- Serpina3c (serine (or cysteine) peptidase inhibitor, clade A, member 3C): marker via orthology, IEA based on SERPINA3 (Hsa)
- Serpina3n (serine (or cysteine) peptidase inhibitor, clade A, member 3N): marker via orthology, IEA based on SERPINA3 (Hsa)

Further genes annotated to more specific terms (60):
Ifna9, Tnf, Nlrp3, Vegfa, Tgfb1, Cib1, Ifna5, Krt16, Ifna2, Ifna12, Nlrp1b, Ifna16, Serpinf1, Tlr3, Trpv3, Ifna13, Tlr7, Kir3dl2, Kdr, Nlrp1a, Ifna14, Ncr1, Tnfrsf18, Il12b, Tlr2,
Ptpn6, Cd274, Tmc6, Ifnab, Il2, Ifna1, Il21, Klrk1, Myd88, Kir3dl1, Il6, H2-Ab1, H2-Eb1, Pdcd1, Il4, Tlr9, Ifna4, Rhoh, Foxp3, Ptpn11, Tmc8, Ifna11, Ifna15, Cxcr4, Ccl20,
H2-Eb2, Hgf, Trp53, Tlr4, Ifna6, Tlr8, Ifna7, Il10, Ctla4, Il7
